# Lymphoma, Diffuse

Organism: Homo sapiens
Source: DisGeNET, all sources
Class: Neoplastic Process

Score 0.3 or more (21):
BCL2, BCL6, BHMT, CASP10, CBS, CSF2, CSF3, CYP2E1, EPHX1, FPGS, HLA-DRB1, IFNA2, MTHFR, PRF1, SHMT1, TFRC, TYMS, RAD54L, BCL10, CHEK2, RAD54B

Score below 0.1, mostly text-mined (28):
TP53, DNMT3A, FLNC, IGH, MT1A, MT1B, MT1E, MT1F, MT1G, MT1H, MT1JP, MT1M, MT1L, MT1X, MTNR1A, SMARCA4, SPRY2, CHIC2, ERVW-1, ANO1, ALG1, ASRGL1, RLS1, MIR21, MT1IP,
ERVK-20, ERVK-18, ERVK-32

UMLS: C3714542
